Organism: Schizosaccharomyces pombe
Source: Gene Ontology annotations
Aspect: biological process
Evidence codes: IC inferred by curator; IMP mutant phenotype; ISS sequence or structural similarity

Genes annotated directly (2):
- mrm202 (2' O-ribose methyltransferase Mrm2-like protein): involved in, IC
- mrm1 (ribose methyltransferase): involved in, ISS

Shown not to apply (1):
- pet127 (RNA metabolism pathway protein Pet127): involved in, IMP PMID:17292401

Further genes annotated to more specific terms (18):
cox24, rrg8, sua5, rpm2, nfs1, ips1, slm3, mss1, cob1-I1, cca1, rpm1, pgp1, trm5, mss116, ppr7, atp25, cca2, trz2

GO term: mitochondrial RNA processing
The conversion of a primary RNA molecule transcribed from a mitochondrial genome into one or more mature RNA molecules; occurs in the mitochondrion.
Identifier: GO:0000963
Parent terms: is a RNA processing; is a mitochondrial gene expression; part of mitochondrial RNA metabolic process
Child terms with annotated genes: mitochondrial RNA 5'-end processing (1); mitochondrial RNA 3'-end processing (5); mitochondrial mRNA processing (7); mitochondrial tRNA processing (11); mitochondrial polycistronic RNA processing (1)
